Transcription factor: NKX3-2 (NK3 homeobox 2)
Species: Homo sapiens
Database: DoRothEA, low-confidence levels D and E
Confidence scale: A (highest, curated) to E (lowest, predicted from motifs or co-expression)

Confidence E, positive mode of regulation (823):
ABCA10, ABCF1, ABI2, ACACB, ACKR4, ACSM1, ACTR8, ACVR2B, ADAM32, ADAMTS20, ADAMTSL3, ADAR, ADD1, ADD3, ADGRB3, ADGRE2, ADGRG7, ADGRL2, ADRB3, AHCYL1, AHI1, AHNAK2, AIDA, AJAP1, AK9,
AKAP13, ALKBH4, ALMS1, AMPH, ANKDD1A, ANKHD1, ANKRD13C, ANKRD13C-DT, ANKRD26, ANO1, ANO3, ANXA2, AP2A1, AP2B1, AP3M2, APPBP2, AQP11, ARFGEF1, ARHGAP12, ARHGAP19, ARHGAP22, ARHGAP42, ARHGEF25, ARSF, ASTN1,
ATF6B, ATG2A, ATP13A3, ATP1B2, ATP9A, AURKA, AUTS2, AWAT1, AWAT2, B3GALT5, BAZ2A, BBS9, BCAS1, BCLAF3, BCO1, BLTP1, BOD1L1, BRIP1, BRWD3, BSPRY, BTBD17, BTNL8, BZW2, C14orf39, C1orf162,
C1QTNF9, C3orf18, C4orf36, C7, CABCOCO1, CACNA1C, CACNA2D4, CADM2, CAGE1, CALCOCO1, CAPN7, CASP12, CCDC138, CCDC40, CCDC7, CCDC82, CCL11, CCNB1IP1, CDHR1, CDK6, CDKL5, CDON, CDR2L, CELF1, CENPQ,
CEP135, CES4A, CFAP44, CFAP61, CFAP68, CFAP69, CHLSN, CHRM2, CHURC1, CHURC1-FNTB, CIMIP6, CLDN24, CLDN6, CLEC9A, CLLU1-AS1, CLN8, CLPTM1, CLVS2, CMTM1, CMTR1, CNNM1, CNOT10, CNTLN, CNTN3, CNTNAP4,
COL12A1, COL21A1, COL4A5, COL4A6, COLGALT2, COMP, COPA, CPE, CPEB1, CPEB3, CPLANE1, CPXM2, CRACD, CREB5, CREG2, CRKL, CRNN, CSAD, CSGALNACT1, CSMD3, CSN3, CSRNP1, CTBS, CTSF, CTXN1,
CWF19L2, CYP19A1, CYP3A5, CYP4B1, CYRIA, CYS1, CZIB, DAAM1, DARS2, DAZAP2, DCAF13, DCAF8, DCDC1, DCTN4, DEFB125, DENND1B, DEPDC1, DGKD, DHCR24, DHH, DHRS2, DHX15, DIAPH1, DIRAS3, DISP3,
DKK2, DLG2, DMD, DNAJA3, DNAJB4, DNAJC21, DNAJC24, DNMT3B, DOCK4, DOCK9, DPT, DRC12, DRC8, DRGX, DSC1, DSC3, DSG3, DSPP, DTX3, DZIP1L, EBAG9, ECI1, EFCAB14, EIF4E3, EIF4G3,
ELMO2, ELOVL5, ELP1, EML5, EMP1, ENOX2, ENTREP1, EPB41L1, EPM2AIP1, ERCC5, ERCC6, ERMAP, ETV3L, ETV5, EVL, EWSR1, EXOC3L4, EXOSC9, EZR, FAM111A, FAM170B, FAM228A, FAM9A, FASTKD3, FBXL2,
FCF1, FCGR3A, FCGR3B, FCHO2, FGGY, FHL1, FIGN, FIP1L1, FMN1, FNDC5, FNDC7, FOXD4L5, FOXR2, FREM2, FRMD4B, FRY, FRYL, FUS, FUT4, FXYD6, GABRD, GAMT, GCAT, GCFC2, GDF6,
GDNF, GIMAP8, GJC1, GJC2, GKAP1, GMDS, GMNN, GNAI1, GNAS, GNG2, GNG5, GOLGA6L10, GOLGA6L4, GOLGA6L9, GOLGA8O, GOLGA8R, GPBP1, GPR107, GPR171, GRIK5, GRM7, GSE1, GSTM5, GTF3A, GYG1,
H2AC1, H2AC12, H2BC18, H3C1, HAND2, HAUS3, HAUS8, HBE1, HBG2, HEATR6, HECTD4, HERC2, HERC5, HESX1, HFM1, HHLA1, HIF1A, HIGD1B, HIKESHI, HINT1, HIPK1, HMGCS1, HNRNPL, HOXB8, HP1BP3,
HPS6, HS3ST4, HSD3B1, HSPA13, HVCN1, HYOU1, IAPP, IFI27L1, IFI27L2, IFIT3, IFNA1, IFT74, IKZF1, IKZF2, IL37, IL6ST, IMPG2, INMT, INPPL1, INSM2, INTS3, INTS6, IQCH, IQCJ, IQCJ-SCHIP1,
IRAK4, IRX3, ITFG1, ITGB6, ITPKB, ITSN1, IVNS1ABP, JAZF1, KALRN, KANK1, KANSL1, KCNA1, KCNIP2, KCNJ1, KCTD3, KHDRBS1, KIAA0586, KIAA0753, KIAA1755, KIF15, KIF20B, KIFBP, KIN, KLHL12, KLHL2,
KLHL23, KLHL3, KRABD3, KRTAP19-4, KRTAP3-1, LAMB4, LAMP5, LCA5, LDB2, LDHAL6A, LETM1, LHX9, LINC02694, LINC03041, LIPC, LMO2, LMO3, LNX1, LPIN1, LRAT, LRIF1, LRP1B, LRP8, LRRC30, LSM12,
LSM4, LY6H, MAB21L2, MACIR, MAGEA4, MAGEB1, MAGED1, MAGI2, MAGI3, MAP2K7, MAP3K19, MAP4K4, MAP7D1, MAPKAP1, MASP1, MAT2B, MBD3, MBNL3, MCRIP1, MED17, MEGF6, MEIS2, MEP1B, METTL25, MFSD6,
MGAT1, MGAT3, MICU1, MIER3, MIR9-1HG, MITF, MKRN1, MLH1, MLNR, MLXIPL, MMD2, MNS1, MOG, MOSPD2, MPDZ, MPP7, MPPED1, MPV17, MRPS18C, MRPS25, MRPS28, MRPS30, MRPS5, MSANTD3, MTARC2,
MTBP, MTNR1A, MTPAP, MTRNR2L7, MTRR, MYL6B, MYLK3, MYO1E, MYO9A, MYOCD, MYOT, NAALADL2, NABP1, NAE1, NBDY, NBPF11, NCALD, NCEH1, NCOA6, NCR2, NEB, NEK10, NFASC, NFIA, NGB,
NID1, NINL, NKX2-3, NLRP7, NOP2, NOP9, NOVA1, NOXO1, NPIPB3, NPIPB5, NPR1, NR1H3, NR2F1, NR3C1, NRBP2, NRDE2, NRK, NSD1, NUBPL, NUDCD1, NUDT16L1, NUMA1, NUP37, NUP42, NXPH3,
OC90, OCIAD2, OCLN, OGFOD1, OMG, OPALIN, OR10A2, OR10H2, OR10R2, OR10X1, OR13C5, OR1A2, OR1D5, OR1Q1, OR1S1, OR1S2, OR2A14, OR2AK2, OR2W1, OR4A47, OR4X1, OR51F1, OR5K2, OR5V1, OR6S1,
OR7E24, OSBPL10, OSBPL1A, OSGIN1, OTUD7B, P2RX7, P2RY14, P4HA1, PABIR3, PACRG, PAGE5, PALM2AKAP2, PAQR6, PARP6, PARPBP, PARS2, PARVG, PBRM1, PBX3, PCDHA4, PCDHGA6, PCID2, PCMTD1, PDCD6IP, PDGFRA,
PDZD4, PDZRN4, PENK, PEX5, PGAM1, PGM3, PHIP, PHKG1, PHOX2B, PIK3C2A, PIK3CB, PIR, PIWIL4, PLAA, PLAUR, PLCB4, PLCG2, PLEKHB1, PLEKHO1, PLP1, PLPP7, PLPPR5, PML, PNMA1, PNPO,
POF1B, POLN, POLR2C, POR, POTEE, POU2F1, POU3F4, PPARG, PPFIA1, PPFIBP1, PPIL1, PPP1R12B, PPRC1, PRB1, PRB2, PRB3, PRB4, PRDM14, PRKAR1A, PRL, PRM3, PRPF3, PRPSAP2, PRR9, PSD,
PSME4, PSMF1, PTCD3, PTGFRN, PTH, PTK2, PTK2B, PUM1, PUS7L, RAB23, RAB27A, RAB3IL1, RABGAP1, RALGAPB, RAMAC, RASL11B, RASSF3, RBAK, RBM41, RCC2, RDH5, RFC5, RHOT1, RIMS1, RMND1,
RNF111, RNF138, RNF17, RPL23, RPN2, RPS4Y1, RPS6KA3, RPS9, RPTN, RXFP4, S100B, S100PBP, SACS, SAMD14, SANBR, SAXO1, SCAPER, SCARA5, SCRG1, SDHA, SEC23IP, SEMG1, SEPTIN10, SERPINB2, SFRP2,
SFTPD, SGSM1, SH2D4B, SH3BP4, SH3D19, SHKBP1, SHOC2, SHROOM4, SHTN1, SKP1, SLC16A10, SLC25A15, SLC25A53, SLC26A7, SLC35A1, SLC37A4, SLC4A1AP, SLC5A10, SLC5A7, SLC5A8, SLC6A11, SLC6A2, SLC8A3, SLC9B1, SLCO1C1,
SLITRK5, SLMAP, SMAD1, SMG1, SMIM21, SMR3B, SMURF2, SNAP91, SNX12, SOBP, SON, SORBS1, SORT1, SOX14, SPA17, SPACA5, SPART, SPATA12, SPATA13, SPATA7, SPEM1, SPIN2A, SPPL2C, SPZ1, SRCIN1,
SRP68, SRSF3, SRXN1, ST3GAL5, STARD13, STIM1, STIP1, STXBP5, STYXL1, SUCNR1, SUPT20H, SVEP1, SYBU, SYNE2, SYNRG, SYT2, SYTL5, TAC1, TADA1, TAF1B, TAOK3, TAX1BP3, TCEAL4, TCF12, TCF21,
TCF23, TCF7L1, TDRD1, TENM1, TENT5C, TEX15, TFAP2D, TFG, TGFB2, THAP9, THRB, TIMD4, TIPARP, TLN2, TM4SF4, TMCO4, TMEM14A, TMEM18, TMEM184C, TMEM225, TMEM240, TMEM243, TMEM61, TMOD1, TMPRSS3,
TNFAIP2, TNFRSF8, TNFSF15, TNN, TNRC6B, TNXB, TP53BP1, TPH2, TRAK1, TRIM16, TRIM16L, TRIM3, TRIM35, TRIM50, TRIM51, TRIM72, TRPC6, TRPV6, TSHR, TSNAXIP1, TSPAN11, TTC28, TTC7A, TTC8, TTN,
TXK, TXNL4B, UBA6, UBE2D3, UBE2E1, UBE2V1, UBQLN1, UBR2, UBXN10, UCHL5, UHRF1, UHRF2, UNC5CL, UNC5D, UPRT, UQCRC2, USP11, UTP14A, UXS1, VAPB, VAV3, VEPH1, VEZF1, VGLL2, VGLL4,
VRK1, VSNL1, VWA3A, WASHC4, WDFY4, WDR1, WDR31, WDR35, WDR59, WFDC2, WFIKKN2, WHRN, XG, XIRP1, YLPM1, YY1AP1, ZBTB18, ZBTB22, ZBTB37, ZBTB38, ZBTB40, ZC3H12C, ZC3H14, ZC3H15, ZDHHC17,
ZFHX4, ZFPL1, ZFX, ZHX3, ZMYM3, ZNF100, ZNF124, ZNF182, ZNF229, ZNF239, ZNF284, ZNF334, ZNF341, ZNF365, ZNF384, ZNF432, ZNF551, ZNF655, ZNF658, ZNF772, ZNF776, ZW10, ZZEF1
